Club cell (Clara cell), Lung
Mus musculus, CellMarker 2.0

Cell Ontology: CL:0000158
Papers: Building and Regenerating the Lung Cell by Cell. Physiological reviews 2019 (PMID 30427276) | Searching large-scale scRNA-seq databases via unbiased cell embedding with Cell BLAST. Nature communications 2020 (PMID 32651388) | An unsupervised method for physical cell interaction profiling of complex tissues. Nature methods 2021 (PMID 34253926) | Progenitor potential of lung epithelial organoid cells in a transplantation model. Cell reports 2022 (PMID 35417699)
Tissue: Lung
Condition: normal

Marker genes (5):
- Cldn10 (claudin 10): experiment (PMID 34253926)
- Scgb3a2 (secretoglobin, family 3A, member 2): experiment (PMID 32651388, 35417699)
- Bpifa1 (BPI fold containing family A, member 1): experiment (PMID 32651388)
- Scgb1a1 (secretoglobin, family 1A, member 1): experiment (PMID 35417699)
- Sftpd (surfactant associated protein D): experiment (PMID 32651388)
